Relations of Homo sapiens UBE2D3 in curated interaction databases, through Pathway Commons

UBE2D3 interacts with AMBRA1 (BioGRID) [PMID 23974797]; AMFR (IntAct/BioGRID) [PMID 19549727, 19690564]; ANAPC11 (BioGRID) [PMID 18722180, 27653696]; AREL1 (BioGRID) [PMID 25723849]; ARF6 (IntAct) [PMID 17353931]; ARIH1 (BioGRID) [PMID 21532592, 30587576]; ARIH2 (IntAct/BioGRID) [PMID 19549727]; ARK2C (IntAct/BioGRID) [PMID 19690564]; ATXN3 (BioGRID) [PMID 32401531]; BARD1 (BioGRID) [PMID 11927591, 12438698, 15905410, 17283126, 20351172, 21532592 and 6 more]; BFAR (IntAct/BioGRID) [PMID 19549727, 21068390]; BIRC2 (IntAct/DIP/BioGRID) [PMID 12525502, 21113135, 25383668]; BIRC3 (BioGRID) [PMID 12525502, 21113135, 21331077]; BIRC7 (BioGRID) [PMID 21113135]; BIRC8 (IntAct/BioGRID) [PMID 19549727]; BMI1 (IntAct/BioGRID/HPRD) [PMID 16710298, 16714294, 21772249, 24614341, 26151332, 33589814]; BRCA1 (BioGRID/HPRD) [PMID 11927591, 12438698, 12732733, 15367667, 15886201, 15905410 and 24 more]; BRIX1 (IntAct) [PMID 19549727]; BTBD8 (IntAct/BioGRID) [PMID 21900206]; BTRC (BioGRID) [PMID 24912152, 30804013, 32483419]; CADPS2 (IntAct/BioGRID) [PMID 19690564]; CBL (BioGRID) [PMID 20675402, 23799367, 31120930]; CBLC (BioGRID) [PMID 14661060]; CDC34 (BioGRID) [PMID 27910872]; CHFR (IntAct/BioGRID) [PMID 11912157, 19549727, 23268447].
UBE2D3 interacts with CNOT4 (IntAct/BioGRID) [PMID 19690564]; COP1 (BioGRID) [PMID 37689310]; CRBN (BioGRID) [PMID 34489457]; CSNK2A1 (BioGRID) [PMID 25519132]; CUL2 (BioGRID) [PMID 32941802]; CUL4A (BioGRID) [PMID 36688959]; CUL4B (BioGRID) [PMID 21795677]; DAPK3 (BioGRID) [PMID 18515077]; DBN1 (IntAct/BioGRID) [PMID 21900206]; DCAF1 (BioGRID) [PMID 33355139]; DCAF6 (BioGRID) [PMID 36688959]; DCUN1D1 (BioGRID) [PMID 30587576]; DTX1 (IntAct/BioGRID) [PMID 19690564]; DTX2 (IntAct/BioGRID) [PMID 25416956, 32296183]; DTX3 (IntAct/BioGRID) [PMID 19549727, 32296183]; DTX3L (IntAct/BioGRID/HPRD) [PMID 12670957, 19549727]; DZIP3 (IntAct/BioGRID) [PMID 19549727]; E2F1 (BIND) [PMID 12808131]; ELAVL1 (BioGRID) [PMID 19322201]; EPS15 (BioGRID) [PMID 17588522]; F12 (BioGRID) [PMID 18838541]; FBXL12 (BioGRID) [PMID 26124079]; FBXL2 (BioGRID) [PMID 23604317, 34635651]; FBXO2 (BioGRID) [PMID 16682404]; FBXO25 (BioGRID) [PMID 16714087].
UBE2D3 interacts with FBXO4 (BioGRID) [PMID 36329064]; FBXO7 (BioGRID) [PMID 27497298, 27503909]; FBXW11 (BioGRID) [PMID 20347421]; FBXW8 (BioGRID) [PMID 17205132]; FOCAD (IntAct/BioGRID) [PMID 21900206]; FZR1 (BioGRID) [PMID 18485873]; GH1 (IntAct) [PMID 17353931]; GNB2 (IntAct) [PMID 32814053]; H2AC4 (BioGRID) [PMID 37633270]; H2AC8 (BioGRID) [PMID 37633270]; HDAC6 (BioGRID) [PMID 17588522]; HECTD1 (BioGRID) [PMID 26949039, 33853758]; HECTD3 (BioGRID) [PMID 33607208]; HECW1 (BioGRID) [PMID 25723849]; HECW2 (BioGRID) [PMID 12890487]; HERC1 (BioGRID) [PMID 24155239]; HERC2 (BioGRID) [PMID 20631078]; HERC5 (BioGRID) [PMID 35671810]; HLA-B (IntAct) [PMID 17353931]; HNF4A (BIND) [PMID 14988562]; HNRNPH1 (BioGRID) [PMID 26760575]; HSP90AB1 (BioGRID) [PMID 32401531]; HSPA1A (BioGRID) [PMID 32401531]; HSPA1B (BioGRID) [PMID 32401531]; HSPA7 (BioGRID) [PMID 32401531].
UBE2D3 interacts with HUWE1 (BioGRID) [PMID 20624960, 25723849]; IKBKG (HPRD) [PMID 12867425]; IL1B (BioGRID) [PMID 32597834]; ISG15 (BioGRID) [PMID 17719635]; ITCH (BioGRID) [PMID 23644597, 25723849, 30017913]; KAT2B (BioGRID) [PMID 21060154]; KDM1B (BioGRID) [PMID 25773598]; KLHL3 (BioGRID) [PMID 34878901]; LRRK2 (IntAct) [PMID 31046837]; LRSAM1 (IntAct/BioGRID) [PMID 19549727]; LTK (IntAct/BioGRID) [PMID 35384245]; MAEA (BioGRID) [PMID 29911972]; MAP3K1 (IntAct/BioGRID) [PMID 19690564]; MAPT (BioGRID) [PMID 32401531]; MARCHF3 (IntAct/BioGRID) [PMID 19549727]; MARCHF5 (BioGRID) [PMID 19741096]; MARCHF7 (BioGRID) [PMID 24905733]; MARCHF8 (BioGRID) [PMID 22904187, 35503863]; MAX (BIND) [PMID 12808131]; MCM2 (BioGRID) [PMID 25963833]; MDM2 (BioGRID) [PMID 11486026, 15280377, 15546622, 19656744, 19683495, 20453884 and 17 more]; MDM4 (BioGRID) [PMID 19683495]; MEX3B (IntAct/BioGRID/HPRD) [PMID 16169070, 21900206]; MEX3C (BioGRID) [PMID 30095198]; MGRN1 (IntAct/BioGRID) [PMID 19549727].
UBE2D3 interacts with MIB1 (IntAct/BioGRID) [PMID 19690564, 24239288]; MID1 (IntAct/BioGRID) [PMID 19549727, 21143188, 22613722, 25207814, 25278022, 25416956 and 3 more]; MID2 (IntAct/BioGRID) [PMID 21143188, 32296183]; MKRN1 (IntAct/BioGRID) [PMID 21900206]; MKRN3 (IntAct/BioGRID) [PMID 19549727]; MSL1 (BioGRID) [PMID 24837678]; MSL2 (BioGRID) [PMID 21726816, 24837678]; MUL1 (IntAct/BioGRID) [PMID 19690564, 21597459, 28763789, 31929179]; MYC (BIND) [PMID 12808131]; MYCBP2 (BioGRID) [PMID 29643511]; MYLIP (BioGRID) [PMID 21685362, 32727844]; NBR1 (BioGRID) [PMID 28322253]; NEDD4 (IntAct/BioGRID/HPRD) [PMID 9990509, 12230472, 12890487, 18498243, 21399620, 21813641 and 11 more]; NEDD4L (BioGRID) [PMID 23644597, 23695783, 27339899, 28972136, 30021006, 33282879]; NEDD8 (BioGRID) [PMID 26344197]; NFKB1 (BioGRID/HPRD) [PMID 9535861, 10835356]; NFKBIA (BioGRID/HPRD) [PMID 10329681, 20347421]; NHLRC1 (IntAct/BioGRID) [PMID 15930137, 22223637]; NOSIP (BioGRID) [PMID 25546391]; NR2C2 (BioGRID) [PMID 30463901]; OTUB1 (IntAct/BioGRID) [PMID 19549727, 22124327, 24403071, 25416956, 26752685, 32049508 and 2 more]; PCGF1 (BioGRID) [PMID 26151332]; PCGF2 (BioGRID) [PMID 26151332]; PCGF3 (BioGRID) [PMID 26151332]; PCGF5 (BioGRID) [PMID 26151332].
UBE2D3 interacts with PCGF6 (BioGRID) [PMID 26151332]; PCNA (BioGRID) [PMID 22989887, 29598900, 32092106]; PDCD5 (IntAct/BioGRID) [PMID 21900206]; PELI1 (BioGRID) [PMID 29883609]; PIH1D1 (BioGRID) [PMID 28515276]; PJA1 (BioGRID) [PMID 21461837, 22626734]; PJA2 (IntAct/BioGRID) [PMID 19690564, 21423175, 23652010]; PKN1 (IntAct) [PMID 20133640]; PLEKHA4 (BioGRID) [PMID 31091453]; POLL (BioGRID) [PMID 17588522]; POLM (BioGRID) [PMID 17588522]; PPP4C (BioGRID) [PMID 35819319]; PRKAB1 (IntAct) [PMID 17353931]; PRKN (BioGRID) [PMID 21376232, 21532592, 24647965, 30392931, 35256949, 35509820]; PRPF19 (BioGRID) [PMID 20595234]; RABGEF1 (BioGRID) [PMID 20655225]; RBCK1 (BioGRID) [PMID 12629548, 17006537, 17682061, 21292167, 35274759]; RBX1 (BioGRID) [PMID 11027288, 11245432, 12565873, 14676825, 15601839, 15949444 and 56 more]; RCHY1 (BioGRID) [PMID 24367557]; RELA (BioGRID) [PMID 14690596]; RFFL (BioGRID) [PMID 22626734, 23695783, 30659120, 35355508]; RFWD3 (IntAct/BioGRID) [PMID 19549727, 19690564]; RIGI (BioGRID) [PMID 17719635]; RING1 (IntAct/BioGRID) [PMID 19549727, 33589814]; RLIM (IntAct/BioGRID) [PMID 19549727].
UBE2D3 interacts with RMND5B (IntAct/BioGRID) [PMID 19690564]; RNF10 (IntAct/BioGRID) [PMID 19549727, 33961781]; RNF103 (IntAct/BioGRID) [PMID 19690564]; RNF11 (BIND/IntAct/BioGRID) [PMID 14562029, 19549727, 19690564, 28292929]; RNF111 (IntAct/BioGRID) [PMID 19549727, 19690564, 23530056, 25416956]; RNF113A (BioGRID) [PMID 34686315, 35819319]; RNF114 (IntAct/BioGRID) [PMID 19549727, 28625874]; RNF115 (IntAct/BioGRID) [PMID 19690564, 25416956, 32296183]; RNF122 (BioGRID) [PMID 20553626]; RNF125 (IntAct/BioGRID) [PMID 17719635, 19549727]; RNF126 (IntAct/BioGRID/HPRD) [PMID 16189514, 19549727, 23277564, 31515488, 32296183]; RNF128 (BioGRID) [PMID 34416429]; RNF13 (IntAct/BioGRID) [PMID 19690564, 35087074]; RNF130 (IntAct/BioGRID) [PMID 16549277, 19690564]; RNF14 (IntAct/BioGRID) [PMID 19549727]; RNF146 (BioGRID) [PMID 21825151, 25327252]; RNF150 (IntAct/BioGRID) [PMID 19690564]; RNF166 (IntAct/BioGRID) [PMID 19549727]; RNF167 (IntAct/BioGRID) [PMID 19690564, 33650289]; RNF168 (BioGRID) [PMID 19500350, 22373579, 24518117, 28244869, 33022275]; RNF181 (IntAct/BioGRID) [PMID 19690564, 26711259]; RNF185 (IntAct/BioGRID) [PMID 19549727, 24019521, 27485036]; RNF19B (BioGRID) [PMID 27485036]; RNF2 (IntAct/BioGRID/HPRD) [PMID 16710298, 16714294, 16943429, 18460542, 19549727, 21676867 and 9 more]; RNF213 (BioGRID) [PMID 32573437].
UBE2D3 interacts with RNF216 (BioGRID) [PMID 27026194, 31087003]; RNF220 (BioGRID) [PMID 20170641]; RNF25 (IntAct/DIP/BioGRID) [PMID 16462746, 19549727, 19690564, 28514442, 32296183, 33961781]; RNF26 (IntAct/BioGRID) [PMID 19549727, 19690564]; RNF31 (BioGRID) [PMID 17006537, 21292167, 21455180, 29246782, 30017913, 32246052 and 4 more]; RNF34 (BioGRID) [PMID 35355508]; RNF38 (IntAct/BioGRID) [PMID 19549727]; RNF4 (IntAct/BioGRID) [PMID 19549727, 19690564, 23530056, 23560854, 27678051, 32360601 and 2 more]; RNF41 (BioGRID) [PMID 14765125, 18541373]; RNF43 (IntAct/BioGRID) [PMID 18313049, 19690564]; RNF5 (BIND/IntAct/BioGRID/HPRD) [PMID 14667819, 19549727, 25416956, 32296183]; RNF7 (BioGRID) [PMID 20638939, 24438103, 27234298, 27910872]; RNF8 (BioGRID) [PMID 18948756, 22373579, 23233665, 28244869]; RNFT1 (BioGRID) [PMID 27485036]; RPL28 (IntAct) [PMID 19549727]; RPLP1 (IntAct/BioGRID) [PMID 21900206]; RPS27A (DIP) [PMID 20133640]; RPS6KA3 (BioGRID) [PMID 31678930]; RSPRY1 (IntAct/BioGRID) [PMID 19549727]; SAT1 (HPRD) [PMID 11485561]; SH3RF1 (BioGRID) [PMID 17420289, 19393081]; SIAH1 (IntAct/BioGRID) [PMID 17420721, 19250734, 19549727, 19690564, 22483617]; SIAH2 (BioGRID) [PMID 23695783, 23891150, 30833558, 35913115]; SMU1 (BioGRID) [PMID 37689310]; SMURF1 (BioGRID) [PMID 18641638, 20484049, 20621832, 20804422, 23959799, 24089522 and 7 more].
UBE2D3 interacts with SMURF2 (BioGRID) [PMID 20484049, 20858899, 21402695, 23644597, 25438670, 25723849 and 5 more]; SNURF (IntAct) [PMID 19690564]; SQSTM1 (BioGRID) [PMID 28322253, 31241013]; STAM2 (BioGRID) [PMID 17588522]; STAU1 (IntAct/BioGRID) [PMID 21900206]; STK25 (IntAct/BioGRID) [PMID 21900206]; STUB1 (BioGRID) [PMID 11743028, 19153604, 19713937, 19913553, 20618441, 20675402 and 23 more]; SYVN1 (BioGRID) [PMID 12646171, 20237263, 23695783]; TAF1 (BIND) [PMID 12808131]; TBC1D32 (BioGRID) [PMID 32060556]; TERT (BioGRID) [PMID 23741361]; TMEM129 (BioGRID) [PMID 24807418]; TOPORS (IntAct/BioGRID) [PMID 15247280, 19690564]; TRAF6 (IntAct/BioGRID) [PMID 17353931, 17709375, 19549727, 19675569, 25527291, 34799425]; TRAIP (BioGRID) [PMID 17544371]; TRIM10 (BioGRID) [PMID 21143188]; TRIM11 (BioGRID) [PMID 21143188]; TRIM17 (IntAct/BioGRID) [PMID 19549727, 21143188]; TRIM2 (IntAct/BioGRID) [PMID 19549727, 36481767]; TRIM21 (BioGRID) [PMID 34638806]; TRIM23 (BioGRID) [PMID 15684077, 16413270, 28681414, 33957127]; TRIM25 (IntAct/BioGRID) [PMID 19549727, 22350887, 29117863, 34445801]; TRIM26 (IntAct/BioGRID) [PMID 19549727, 34017102]; TRIM27 (IntAct/BioGRID) [PMID 19549727, 21143188, 35670107]; TRIM28 (BioGRID) [PMID 20864041].
UBE2D3 interacts with TRIM3 (BioGRID) [PMID 36481767]; TRIM31 (IntAct/BioGRID) [PMID 19549727, 21143188, 34584221]; TRIM32 (BioGRID) [PMID 21143188, 22745133, 23408431, 25701873]; TRIM33 (BioGRID) [PMID 21726812, 25172487]; TRIM35 (IntAct/BioGRID) [PMID 19549727]; TRIM37 (BioGRID) [PMID 21143188]; TRIM38 (BioGRID) [PMID 21143188]; TRIM39 (IntAct/BioGRID/HPRD) [PMID 16189514, 19549727, 25416956, 31515488, 32296183]; TRIM43 (IntAct/BioGRID) [PMID 19549727]; TRIM45 (BioGRID) [PMID 21143188]; TRIM5 (IntAct/BioGRID) [PMID 18799573, 19549727, 26212332]; TRIM50 (BioGRID) [PMID 21143188]; TRIM54 (BioGRID) [PMID 22626734, 23695783]; TRIM55 (IntAct/BioGRID) [PMID 19549727, 22626734, 31628103]; TRIM58 (BioGRID) [PMID 25241935]; TRIM62 (IntAct/BioGRID) [PMID 32296183]; TRIM63 (BioGRID) [PMID 22626734, 23695782, 23695783, 25241935, 31628103]; TRIM67 (BioGRID) [PMID 36215168]; TRIM68 (BioGRID) [PMID 15601779]; TRIM69 (BioGRID) [PMID 23131556]; TRIM7 (BioGRID) [PMID 21143188]; TRIM8 (IntAct/BioGRID) [PMID 19549727]; TUBA1A (IntAct/BioGRID) [PMID 21900206]; UBA1 (IntAct/BioGRID) [PMID 15930137, 17597759, 22069333, 25207809, 25260751, 27425610 and 3 more]; UBA52 (IntAct/DIP) [PMID 20133640, 21900206].
UBE2D3 interacts with UBA6 (BioGRID) [PMID 17597759]; UBASH3B (BioGRID) [PMID 17588522]; UBB (IntAct/DIP) [PMID 20133640, 20170641]; UBC (IntAct/DIP/BioGRID) [PMID 16196087, 16543155, 17170710, 20133640, 21900206, 24403071 and 7 more]; UBE2C (BioGRID) [PMID 26344197]; UBE2D1 (BioGRID) [PMID 33961781]; UBE2D4 (BioGRID) [PMID 33961781]; UBE2N (IntAct) [PMID 25260751]; UBE2O (BioGRID) [PMID 28673317]; UBE2S (BioGRID) [PMID 27910872]; UBE2V1 (IntAct) [PMID 25260751]; UBE3A (BioGRID/HPRD) [PMID 9990509, 11486026, 23695783, 24743594, 31492752]; UBE3C (BioGRID) [PMID 25723849, 26389696]; UBE4A (IntAct/BioGRID) [PMID 15611659, 19690564]; UBE4B (IntAct/DIP/BioGRID) [PMID 15466860, 20017557, 20696396, 23550736, 33362245]; UBOX5 (IntAct/BioGRID) [PMID 11435423, 19549727]; UBR5 (BioGRID) [PMID 11714696, 32029551]; UBTD1 (IntAct/BioGRID) [PMID 24211586, 30804013, 32296183, 32483419]; UFL1 (IntAct) [PMID 19690564]; UFM1 (BioGRID) [PMID 19690564]; UHRF1 (BioGRID) [PMID 26299963, 27595565, 30392931, 36458887]; UHRF2 (IntAct/BioGRID) [PMID 19690564, 27114453, 30392931]; USP7 (BioGRID) [PMID 26299963]; UVSSA (BioGRID) [PMID 29323787]; VHL (IntAct/BioGRID) [PMID 17353931, 32589900].
UBE2D3 interacts with VMA21 (BioGRID) [PMID 24034696]; WSB1 (BioGRID) [PMID 18093972]; WWP1 (BioGRID) [PMID 25723849, 34404733]; WWP2 (BioGRID) [PMID 23644597, 25266661, 25723849, 33107021, 33484499, 34732716 and 1 more]; XIAP (IntAct/BioGRID) [PMID 12525502, 15200957, 19549727, 21113135, 22185822, 23818254 and 1 more]; XPNPEP1 (IntAct/BioGRID) [PMID 21900206]; YTHDC1 (BioGRID) [PMID 34048709]; ZNF598 (BioGRID) [PMID 28685749, 36302773]; ZNRF1 (IntAct/BioGRID) [PMID 19549727, 19690564]; ZNRF2 (BioGRID) [PMID 19690564, 32265276]; ZNRF4 (IntAct/BioGRID) [PMID 19690564].
UBE2D3 is in a complex with BARD1 (CORUM) [PMID 12732733]; BRCA1 (CORUM) [PMID 12732733].